BIO-acetoxime
Homo sapiens, Probes & Drugs

Targets (9):
- AHR (aryl hydrocarbon receptor): biochemical pActivity 6.8
- CDK5 (cyclin dependent kinase 5): biochemical pActivity 5.62
- CCNB1 (cyclin B1): biochemical pActivity 4.2; cellular pActivity 4.2
- GSK3B (glycogen synthase kinase 3 beta): biochemical pActivity 8.0
- GSK3A (glycogen synthase kinase 3 alpha): biochemical pActivity 8.0
- CCNB2 (cyclin B2): biochemical pActivity 4.2; cellular pActivity 4.2
- CDK5R1 (cyclin dependent kinase 5 regulatory subunit 1): biochemical pActivity 5.62
- CDK1 (cyclin dependent kinase 1): biochemical pActivity 4.2; cellular pActivity 4.2
- CCNB3 (cyclin B3): biochemical pActivity 4.2; cellular pActivity 4.2
